Organism: Homo sapiens
Source: TFLink, small- and large-scale evidence (part 2 of 3)

Targets, continued:
INHBA CALU BCL2L12 ODAD1 ARL1 UNC79 ZBTB5 RALGAPB SSBP3 ZBTB37 SH3RF2 TWF1 HMGCS1 BTC SOS1 MLF2 C13orf46 NFYC BTBD6 SS18 RAPGEF2 SNRNP70 CCDC78 CCNE2 TUBD1
CSKMT SLC66A3 EIF2AK1 HECTD1 TARBP2 YTHDF1 MNX1 FAM81A UBR7 CNGA1 LPAR5 PPP1R3E COA5 PKP3 OCC1 GDE1 NUDT21 DYSF TASP1 TTI1 NFKB2 GSK3A PLD3 ADH6 H2AC21
SYNJ2 CYP2W1 SEC14L3 TAF13 RPL17-C18orf32 RWDD2A PWP1 HNRNPA1 MKNK1 H2BC11 RHOT2 PHLDA3 FRRS1 SACK1G ZFP69B CSF2RA ZNF524 PCK2 RWDD4 RNF114 CSPG4 CTC1 PPHLN1 PSPC1 GRPEL1
ATP5F1E TJP2 MYO5A ZNF774 SLC41A1 RMDN2 SLF1 CHID1 GREB1L MRM2 PCSK6 ACTG1 DLL4 HGD TMTC4 FYRD1 EXD1 ARL4D MAP3K6 MBD2 TNPO2 ZNF497 ANKRD16 SLC20A2 OLA1
ACTL6B SAXO6 IRS1 MAP3K15 KLHL26 RNF121 NPFF ANKRD34A RABAC1 RBM34 RRM1 PRMT6 PLEKHO1 URB2 MEI1 PRKACB WDR11 CSGALNACT1 BMPR1A PCNA C1orf159 MPND RBP5 AREG TNFAIP3
PNPLA6 GALNS SLC5A5 RUMY1 PYCR3 KHSRP SLC60A2 TRIM29 TRAPPC14 PTGES STRN4 SLC16A7 CCDC102B PERCC1 ZNF189 ALDH5A1 SNRNP48 CLN5 VPS26B RPAP3 NFRKB CMTR2 GPAT3 PHRF1 NDUFA13
GPT2 POLDIP2 RAF1 LNX2 XRCC3 SYDE2 CKAP2L TDRD3 LRRC8D TMEM220 CFAP69 SNRNP40 JSRP1 LRCH1 SERTAD3 SMPD1 EHHADH PRDM10 TMCC2 CHD1L TAGLN2 CCDC159 CYP1A1 ALDOA CAPRIN1
GTF2A2 FSAF1 LIG3 NAA30 CNOT12 ARFGEF2 DRG1 PFKFB2 LMNB2 JAZF1 TMED8 NDUFB7 NEDD4L NIPAL2 UACA TEX10 BPNT2 PSMD5 SLC47A2 DCTD CWC15 CCT3 RPL24 DBF4 ARMC5
CREB3L3 NPTXR FAM91A1 GNB2 RAPGEF6 LSM6 SH3GL1 TM7SF2 PPARG AP2A2 NDUFC2 MLXIP FBXL12 PSMB8 CCDC88A H2BC13 ZNF34 MLLT10 STAT5B KBTBD6 PPP1R13B UBE2L5 CBR4 ITGA3 BCAM
SPTBN1 NR5A2 SVBP TSTD3P ZNF783 GCLC CPNE7 DXO TRIP4 PPOX ARID3B SLC25A11 ZNF605 SYNE2 ZNF496 CCDC14 NECTIN2 ESCO1 ZBTB10 CREB3L4 XXYLT1 OBSCN RPS23 DDX39A RHOB
CHRNB2 AIMP2 KIAA0825 IGF2BP1 ATP6AP1 BHLHA9 MYBPC2 SUPT6H ABHD17A CRYZL1 GTF2E2 CNRIP1 PPP6R2 D2HGDH ISLR GFPT1 KHDC4 IFIH1 USP31 ATP11B TRIM56 PCNX3 LRP5L NAGS WSB2
CRLF1 PRXL2B RPIA R3HDM1 CALM3 CRY1 NSFL1C AZI2 COX6A1 N4BP3 MEF2B MTRR NUMA1 DYNC2I1 PDLIM4 RSAD1 ANAPC13 ECD ACBD5 GEMIN6 XPA C2orf69 ALKBH6 TOMM20 WDR70
SCAND3 ATG12 ARL4A SLC12A4 PDSS1 GNG11 PLEK2 MLLT6 PPIL2 RIC8B RFX7 ZNF407 PURA DHX38 WDR90 EPCAM MDFI HIRIP3 PLSCR3 SIKE1 GEN1 LANCL2 ATG16L2 TUBA4A CDT1
TSPAN1 BATF3 CDK3 SLC11A2 PMAIP1 LSM8 BCL3 SRSF4 PSRC1 CCDC3 PRR34 ZBTB14 ESRRA PIP5K1B KCNF1 CRACR2B ZNF280C ABCA3 MTHFD1L ANKRD46 GAPDH KIAA1586 LINC03040 GAS7 S100A10
PAQR5 JRK BLCAP NAGA FZD5 RAN PRKCD DDRGK1 PDXK FLVCR1 COX7A2L OXSM XPO6 CABIN1 TAF4 SRFBP1 LPGAT1 ERCC6L2 TRIM71 COPRS PNPLA3 FITM2 PLEKHA3 TMPO VARS2
NUP42 HACD1 TBC1D10B ACTR3B USP47 ATP6AP1L ASCC2 APEX2 SNX3 NID2 SAR1B RERE ZNF101 PRCD SPATA17 CASKIN2 UNC93B1 NEK3 MADD DNMBP LIN7C FANCL HYCC1 ACLY ADARB1
DAPK3 LSMEM2 FXYD3 USP37 STAP2 TYSND1 TGS1 MYO15B NGEF DMXL2 LACTB2 PTPN3 ZBTB38 RNF181 ARHGAP28 OLFML2A PCBP4 RAB39A CTSD MISO1 BAIAP2L2 EMC10 KCNH3 DEF6 TMEM106A
GIN1 B3GAT3 NIT1 ACAT2 FIBP COG8 CYP4F12 DEPDC5 NHERF2 NOTCH4 KLHL7 PLEKHG6 PPP1CC ARAP1 KLLN RRAGB LYPLA1 PDK1 SLC31A1 CDK9 CTDP1 GPR137C NOL8 ACTR3C LPCAT3
RUFY1 DCTN1 LTBP3 TMEM14C RAB6A STXBP5 ATXN7L3 KLC4 KRTCAP2 CPOX C20orf96 KAT5 STX17 E2F7 PMF1 FBXO45 APPBP2 SEPHS1 OVCA2 ZNF233 STK38L SPRY4 RASSF4 DNAJC14 EMC4
NDUFB4 DDX59 SIRT7 ADRA2A ZC3H11D ZCWPW2 ZNF641 DNAAF3 STIMATE EXOSC5 H2AX BHMT2 RAMAC TMEM181 MTREX BICRA IQCK LCAT RMND1 CAMK2N2 POLA2 CCDC107 BCL2L13 UPF1 IMMP2L
ELOC ZNF219 SAPCD2 CDCA7 SMLR1 AAMDC PARP2 FAM20B AAAS GGACT LRRC27 EXOC3 CDK17 MARCHF6 SPATS2 CAVIN3 MRE11 PLEC FAXDC2 PRKCE ARHGAP12 SLC16A3 RBM25 ACAA2 SPATS2L
SPATC1L OXA1L C18orf21 KDM5B PANK2 SP5 DAB1 NIP7 REPIN1 MRM1 CHRM4 CAPS RMDN1 ZBTB18 ATMIN LRRC26 MARCOL ACO1 MYO10 DNAL1 GRHL1 UBE2Z MTRES1 CFAP119 TTLL12
VAMP3 ARID2 SLC25A13 FAM53A LHX6 KCNT1 SEC22A CARF PRDX3 WHAMM SNX21 TXNDC12 H2BC3 MYL11 ARPC4 OGA EID2B BUB3 PARD6A CHD9 MCPH1 TRIM39 YIPF7 CLCN5 HOMER2
LHX1 GABARAPL2 ZNF766 WDR6 LIN52 ACD POLR2A TMEM210 PYGO2 FOXO3 GLMN CCT7 TACC2 SPG7 ATG2B MRPL18 SULT2A1 PMEPA1 WWTR1 CCDC85C STOML1 GK SRRD SAP25 DNAJC30
USP54 ZNF614 FAXC TMEM141 UCN2 CFAP58 ANKIB1 GANC VPS16 ZNF507 EIF4ENIF1 SRMS ACOX3 CRPPA GOLGB1 DNAJA4 POGZ TMEM143 RBPMS2 EMC3 STRBP C9orf40 GRHL3 EXO1 RAB18
EEF1AKMT1 TMEM253 PRKCA SIK3 GTPBP4 TIMMDC1 RBM5 PLEKHA8 IGFBP4 CAV1 PPP4R1 MMADHC CEP162 ITCH CNTLN DIP2B SLC26A1 RAD51AP2 ACAD11 MBD3 ZNF669 ATP8B4 PKM IPPK METTL15
CIB2 PCSK1 ALMS1 BRK1 UAP1 BTG3 ESPL1 TUBE1 TUBB2B RBM42 MYO19 SON EHBP1L1 GTF3C6 WNT5A SIM2 ZNF510 AMZ1 ST3GAL5 ACSL3 USPL1 LIN7A SLC4A2 MYBL2 CDKN1C
FGD4 RASA3 SLC38A2 STK36 TTC19 GCLM NDUFB8 ADIRF CCDC142 ANAPC5 MAST2 ZNF555 GPR21 CREBZF AANAT MTPN HACE1 POLH DUSP21 BABAM2 PSMA4 ST6GALNAC2 FRG1 ESYT3 MLXIPL
EMX1 ARF6 TAX1BP1 AGMAT FANK1 NCOA4 SH2D4A MED23 S100A5 CKS1B PISD DNAJC2 MTMR12 SMAGP ACSL4 ABHD17B ZDHHC5 DNAJC3 ACYP2 TK1 DOCK7 DCAF8 ACY3 NOM1 LUZP1
GPR137 PPIL1 ZNF644 TXNDC5 BORCS8 SAC3D1 MRI1 TMEM254 C11orf91 TRMT61B STX16 ZC3H12C GSTM4 HYAL3 CCDC112 TRIM52 F7 GLIS2 ANKRD54 RAB7A STARD3 PDE6D HNRNPR GPANK1 DUSP6
KATNB1 CLSTN3 BPTF ZNF74 APOC3 CHCHD4 CCDC97 CTDSP1 CERK GON7 ANKRD35 USP5 SPAG16 SEZ6 ALOX5 SNTA1 TMUB2 TJAP1 KRT17 CCDC51 KRT3 PEX11G SHROOM3 PCTP GPNMB
ZNF543 ZFAT CYP4V2 IK ENDOD1 ROM1 SLBP SERINC3 RNF113A ARHGAP23 BEX3 KMT2A MIS18BP1 B3GALT4 SMCHD1 SNRPD1 SOAT1 DNAJA2 COMMD1 AGAP1 MYO5C ASAP2 XRN2 TRAJ7 GNAQ
RNF126 DENND6A DBP ANP32A S1PR2 RPP30 FSCN1 GPHRA ZNF473 PRPF31 KTI12 ZNHIT3 RAP2C PPM1J MRPS9 SELENBP1 WASHC4 NFU1 TMEM50B MTERF4 PRKAR1B FAM3C ATP6V1G1 MTARC1 PTPDC1
GTF2H1 ZNF706 GIPR ZNF274 KDM1B TLK2 CACNA1S CLCF1 NSL1 RALGDS S100A11 MATN3 TFF1 DUSP16 UBL4A CBFB AACS MFAP1 VASH2 R3HDM2 CAPZB NIBAN2 FAM89B TMEM117 SOCS3
GPR180 SCYL3 ORMDL2 RNASEK A2M TSR1 SDR39U1 HIP1R KIF20B C1orf50 PAM LCOR FAAP20 LAMB2 KIF1C EVA1C PDE8A C8B SLC2A11 PRSS42P C17orf75 NUDT15 VPS52 CMIP RAD52
PNMA1 H2AC20 STX5 ZNF816 GABRE SRP14 FA2H COMMD3-BMI1 IRAK4 CHST12 CEP104 HELZ2 TAF1 AGT DMTN CUL1 ARSB NDUFC1 CCDC85B FAM193A SCO2 TULP4 CLSPN DDA1 PEX11A
KNDC1 PNPLA2 VWA8 SUN1 MPDZ ERCC4 PALB2 WDR74 PCNT ELP1 DEPDC1B ANKRD13C PCBD2 ORMDL1 METTL3 ARRDC2 PEX1 SMCO4 NR2C1 ZBTB11 EZH1 DTX3L DDB1 MARCHF3 TFAP2A
TMEM59L TNFRSF18 MTUS1 LDLRAD1 ASAH1 RGS9BP NVL NDFIP2 COPS7B NDUFB9 CYP27A1 EED GNA13 ANKRD17 NBAS NUP133 NOXA1 HM13 ADSL TSPAN17 RRM2 UGGT1 PTP4A3 RHOBTB3 SPAG4
STAU2 PRKAB1 ANTXRL MRPL27 GPATCH8 KLHDC9 NUP43 PHF23 MIDN JADE2 KIDINS220 MTA3 PTPN21 SFPQ PGBD5 F2RL1 CBX3 MARK1 NEK6 RSRC1 MTHFR PBX2 CIP2A SEC31A FBXO44
ME2 GLI3 GSKIP JMJD6 GBE1 HSPE1-MOB4 MPP1 PCOLCE2 BLTP2 ERVK3-1 CRYBG3 FASN COL9A3 LRTOMT AP3M1 SLC17A9 MRPL2 STIMATE-MUSTN1 RPL32 STMN3 DAAM1 C6orf15 AGFG1 CSE1L CDA
CCDC86 CIMAP2 CCDC88C MMP25 KBTBD4 UBE2N KLHL27 SESN1 BORA SLC25A39 DMTF1 CENPQ COPG2 ARF3 RTN2 SLC35H1 KLHL11 ARHGEF12 ACADS ARHGAP18 ARGLU1 TRAFD1 FYN DGCR6L PIGK
BIN3 REPS1 KRT15 ZNF148 HTRA2 ISCA2 SOX9 TMEM14B STAT1 DUSP15 LZIC SH3PXD2B FAM53B FASTKD4 MARS2 RTN3 AVL9 ZNF799 UHRF1 TSHZ2 BORCS6 POLR1G PBRM1 APOA1 TULP3
ACAD8 CCNL1 ZRANB3 SLA2 SP7 PRX BTBD19 PRPF40A CCDC42 CA9 NUCB1 PTGR1 IL24 CYB561 BEST3 PAPSS2 MOB1A MACROD2 CARMIL1 FAM32A ACIN1 C2orf81 DNAJC13 ANKRD42 ARHGDIG
ZIC5 NOX5 HINT1 TEX261 DISP2 MRPS6 FANCA GPC3 ARHGEF4 CDK8 PDE3A UFSP1 IL17RE KIAA0753 TBC1D10A DNAJC10 ZSWIM8 HAVCR1 ABL1 BIRC2 COL5A3 C5orf22 TECR KIF17 RELT
MSH6 MAP2K4 MPZL1 PPIL3 AP3D1 CDC27 TLCD4-RWDD3 SELENOK SLC23A2 DAD1 ZNF184 USP7 REX1BD ZNF41 EIF4G3 DDN PPP5C DUOX2 BLVRB RPL28 MTAP HACD3 SMG1 ARHGEF28 PCYOX1L
BOP1 GCNT2 LDHA SLC12A9 C3orf86P HNRNPM BTD MBOAT2 PPT2 LYL1 FEM1A CHSY1 CTU1 ITSN2 SYN3 DNASE2 COL4A4 MSL1 GOLGA7B SHTN1 SLFN11 SPOP FAABTP GTF3C1 KNG1
RHOT1 PHF7 HK2 AMFR LRATD2 NUDT8 LIN9 ATL1 EAPP BLOC1S2 HSPD1 REXO1 TMEM102 POLR1E NOC4L HIGD2B RBM27 E2F5 TNC EEIG2 XPO5 SLC8B1 LIPT1 RPS7 DPCD
RANBP6 ERC1 PLA2G2E ATP1B1 STRC MCM9 STK33 KLF11 RMND5B TYK2 CEP120 QPCTL COG3 ARHGAP19 GPR19 FXYD7 ZNF443 KCNJ11 PROCR ATP5MF RPS20 DIPK2A DBI EP400P1 TRAPPC10
PLCL1 ZNF335 TRNT1 TMEM168 BEGAIN CD22 IL18RAP COX18 RPLP0 JDP2 CPZ RARS2 OXNAD1 TRMT1 POM121 HSD17B7 METTL1 HAUS2 MRTFA LGALS1 BRCC3 ARRDC4 POLE2 PLCH1 CTSC
SLC24A1 CISD3 SUGT1 CHAC2 EEPD1 RBBP7 C19orf73 JMJD8 APRT TRIM44 RIC8A ESS2 SLC35D2 DPYSL2 CALCOCO1 SHOC1 UQCRC1 CDC25C DTD1 NSMCE3 IPO4 KIF9 MBNL1 JOSD2 LRRC37B
NFATC2IP KDSR MPC1L TMEM38A HDGFL3 FBXO31 SUCLG2 NFIL3 PHYH RAP1GAP2 SH3GL3 MAPRE3 HADHA SLC33A1 PASK POLR1D PTK2 FAN1 ISOC1 TXNL1 CD37 PPP6R1 RAB40C CELSR2 IQGAP2
MRPL36 SP100 PKN1 SSBP1 PIP4K2C TWIST2 FIGNL1 RPL27A CANX CNGA4 PTPA CD63 PTK6 PPP1R26 ADI1 SLC9B1 TLE3 RHBDL1 PLEKHG2 FANCM CHUK SHOX2 ADCY9 WDR36 SLC26A5
RAPGEF1 KDM6A MTRFR CCDC83 CDH3 STAMBP CCDC191 PNPT1 SDF2L1 NDUFA11 PTER MED12 VAV2 ZNF628 DUSP8 SLC67A1-AS RLF FBXO3 LNX1 PSKH1 MEAF6 INO80E ARHGEF10 SEL1L ZNF616
PCDH9 NDUFS6 TMED3 AHI1 MARVELD1 MTCH1 PPP4C CLN6 SLC26A9 RNASE11 TNFRSF11A MAPK8IP2 YRDC IL20RB EFHB NTMT1 LMAN1L HDGFL2 RAD21L1 CDK13 COBL TLCD1 STK32C FAM133B ZNF639
SPOPL PCSK4 GNL2 SERP1 CSTB CHRAC1 SMAD3 NOLC1 LAMB3 FOXN4 BRPF3 CCNJ CCDC24 CCNYL1 HIGD2A ITPR3 DNAH7 AP1S2 TPD52L2 HOXA11 MED20 TTC1 FTL HNRNPA3 ARMC9
VSIR PDS5B PPARD PAIP2 ZFAND2A TMEM214 PDCD6IP CC2D1B UNC119 RPS6KB1 SFXN1 TMEM14A ENO3 MAP1A CNNM3 SLC22A15 RNFT2 GABPB1 FBXO42 RTN4RL2 MOCS3 KIF12 BICRAL NREP STRA6
LEPR NASP SIRT1 C1orf52 ADCY7 PMP22 RB1 NRIP1 RIPK4 DENND5B ASH1L SLC35B4 TOR1A KMT2B ATXN2 MRPL45 TAS2R14 DUSP14 GVQW3 TAB1 SLC38A6 TTC38 SYCE2 TRIM46 TROAP
SLC25A6 MYO18B MAPKAPK5 EXOSC7 ELMO2 ZMYM2 DLGAP5 ATM PHACTR4 AKAP9 PLA2G4D HERC3 TMEM42 C2orf92 MKLN1 ACKR2 SPIDR RNPEPL1 CRYGN PALS2 SPPL2B HSD17B6 RNF168 ZNF133 CREBL2
EIF2AK2 CHTF18 CERS5 PCDH1 TIMM10B RECQL GRSF1 LSM7 CDCA7L NPBWR2 TINAGL1 REEP3 CHIT1 INKA2 GEMIN5 FAM168A UBE2M KLHL35 TSPAN9 PLSCR2 TMEM186 FERMT3 KLF13 SERTAD1 SAR1A
SENP3-EIF4A1 CD151 CCDC150 RNF20 SEPSECS SH3GLB2 ABCD4 SEPTIN8 GLUL HADHB MYO5B SLC35E1 TATDN3 TSNARE1 SUPT7L SOCS1 MTFMT NDUFB11 EIF2B5 ZNF852 ZSWIM1 SEMA3F EFNA2 SPAG9 SNTB1
SETDB1 SNX13 SCARA5 NUTF2 ATG7 ZNHIT2 ILK HOXB3 NTN3 TMEM39A POLR1F TMEM250 CD58 LRP4 BRPF1 TMEM107 PRIM2 NDRG2 EXOC2 VASN SPDYC PYROXD1 SLC26A2 MYORG ARHGAP1
SHC4 USP35 TSPO2 CBX6 CENPS CREG1 ABCD1 C7orf25 MORN2 HAVCR2 ADAMTS5 PLAA XPO4 PRIM1 PLEKHH1 IQUB ARRDC3 CDNF CCDC28A GOLGA8B COPS6 TFEB DLST TMEM135 PRDM11
MIF GPC2 GTF2E1 KRTDAP ZNF775 TMEM203 SAMHD1 FAM111B FBXO5 FAM221B MAP4K2 NSDHL NAPA CYSTM1 SAE1 LAMA5 ARRDC1 SLC1A6 SSX2IP SZRD1 CD9 CCDC90B POU6F1 CFAP298-TCP10L RNASEH2B
UPK2 WDR5B C11orf68 VAPB FYTTD1 FAM216A SMCR8 PARP1 EDEM1 TUBA4B DDX3X DENND2B SP140L CSNK1D PSMG4 ZNF282 CPNE4 JUND MAST1 NRBP2 ALKBH3 ATXN1L LYRM7 NUMB ENC1
FRA10AC1 HCN3 ZIC2 NHS NPC1 RHPN2 IARS2 GDPD1 CIPC U2AF1L4 KIF21B AKAP10 HPDL CNDP2 TIGD3 G6PC3 MALSU1 GEMIN7 INTS1 TYMS GNMT FASTK STAT6 OSCP1 MRPL14
SAV1 MLEC IFT46 PYGM QSOX1 MARK3 HNRNPH2 TBC1D8 ZMIZ1 TNK1 GTF2F2 NUP58 RAB33B CBX1 UBTD2 PSMB2 SLC39A13 FGG ETFA WIPI1 DDX46 RIT1 TMEM80 GPLD1 CEBPG
DELE1 FHIP1A MTHFD1 B9D2 FBXO38 CCDC134 TDP2 ECH1 RP1L1 TBCCD1 TMEM184C HIF1AN MED13L OSBPL10 AHCY SDAD1 KRABD4 FGF11 U2SURP JUNB CEP250 SH2D6 CHMP6 SPOCK2 ZC3H12A
ECI1 KLHL23 HES6 NEDD8-MDP1 SAP30 ALG13 CLIP2 PKP2 EP300 PSMD14 BAG2 SESN2 HIPK3 ENDOV IPO13 MAML3 TDRP NWD1 FAM162A ANKH GDAP1 CDIN1 STK3 BOLA3 STX8
PLTP AARS1 STAG3 TXNDC2 TRMO XYLT2 GPR35 ERAP1 MTR GZF1 SWAP70 WDR47 NUP50 ATP9B STMN1 CCDC154 ALDH1A2 IFITM2 ALG11 AMZ2 RRP8 GMNN NSD2 VPS33B TRA2B
CACNA2D4 CDON EXTL2 SPC25 UBE2A ZMYND12 IPMK PPP2CB PIGB C17orf100 CORO1B WIZ STK16 PRDX1 MITF CETP RPL23A BLTP1 TBC1D10C TSC22D3 HACL2 ZNF862 VPS8 REEP4 PLA2G4C
LBX2 SLC25A12 ELMO3 PMPCB WDR18 H1-10 RLIM ABLIM1 POT1 ARHGAP21 ENY2 CDK2 NINL COMTD1 DDX52 MAP3K13 PDE2A BAG6 SMARCA1 CD320 CLGN ZNF768 YBEY BAMBI ADPRM
METTL23 DCDC2 AGPAT3 RNF26 COCH AMIGO3 TNFSF9 ME1 MYSM1 HAL RARG EPHA2 POLDIP3 HSDL2 SNX9 ZBTB1 COP1 ZNF713 TUFM PLAU DDX19A RNF187 RBM14 GANAB FMNL2
IFNGR2 BLVRA LASP1 CDPF1 PGP DYNC1LI1 ASB7 SDHAF4 YARS2 SMS RBFA TMEM59 TIRAP RPS12 CRIP1 MANF ADAMTS6 SEC22B ABCC11 PEG10 IL18R1 FKTN ZNF23 GLB1L ZBTB48
TTI2 CKS2 URGCP-MRPS24 MEN1 HMX3 NUAK2 VRTN ESYT2 DCAF11 HSPA14 GTPBP1 KIZ SLC17A8 DENND1A WAPL ESPN DUSP9 TSC2 COG6 TIMELESS SSH2 CACNG8 H1-2 TSR3 LRFN4
UGCG LTBP4 NUP98 JAG2 RPS27 ARID5B DENND2D IRS2 LPIN3 TBC1D31 TOP3B HNRNPA0 ITPKA STK35 ELAC2 ZSCAN12 METTL21A SOX12 FOXK2 TAOK1 TNK2 VEZT S100A13 DPP7 MANEAL
ARSJ ARAP3 PARP10 ATAD2 PTCD2 SLC39A3 MYT1 LRP10 SLC37A1 PSMD7 SBK3 SMIM13 NFIC ZNF18 ZNF678 EXOSC1 PBLD C21orf58 GKAP1 GNG13 RBM38 TMEM60 HNRNPAB SPSB1 NME4
MRPL49 ZSCAN31 FBF1 ELK3 SEC14L1 TMEM131 ADGRG6 SLC22A5 TMEM35B PPAT VWA7 GMDS ZNF250 RAD50 KRAS DERPC FST LYRM9 DDX21 ABCC3 METTL5 FAM234A CD6 FARS2 ASNS
BARD1 ZNF174 TSC22D1 SLC39A4 TMCO6 IGF2R BDP1 ADD1 RPL7 NDRG1 HOXC9 ARHGAP40 STK10 MPRIP ATF7 RIOX1 MOCOS F11R RCBTB1 ZNF383 NAPB PIK3R1 FABP3 TRIP6 IDH3A
PPFIBP1 NEK2 CD44 DGKH GPR176 KAT6A PJA2 ALG10 C22orf46P ANXA11 ANGPTL6 TMEM54 BMP1 MFN2 RTL8A SH2B1 VAMP2 PTPRN2 ADGRE2 TATDN1 MYO15A COL5A1 GOSR2 ZNF589 ULK3
APBB3 TAF11 ANKMY2 ALG2 KLHL29 XTBD1 MTM1 ANK1 ZSCAN5A PEX7 C19orf85 CD99L2 ZFAND4 CD82 LEPROT TMEM18 KIF22 CCDC197 ZFYVE1 TRIB1 HENMT1 ANO10 SCAI MICU2 BBLN
SIDT2 RANBP2 LHFPL5 ZNF558 BLOC1S5-TXNDC5 SIVA1 POLE4 HGH1 PXT1 DNAH14 RBM43 MAPKBP1 TRIQK KRT10-AS1 ITGAV THYN1 MYO1C SLC6A18 PRDM4 SGMS2 MAEA ZDHHC23 PRR29 TMEM266 ALKBH1
ABRAXAS2 DUSP18 CDC25B ZP3 ZBTB21 ACBD4 PQBP1 CHMP4C CUL2 SCAF11 TMEM184A ECT2 LNP1 FHIP2B TEX54 MATR3 TRUB1 SLC47A1 PRELID3B AQR GPT ADAMTS13 ZNF746 VCF2 SGTB
BUD23 ZNF620 RNFT1 NFKBIA PIP5K1A MED14 SMARCA4 ATF6B SMNDC1 MUS81 RARA TK2 SNTB2 PAQR4 SPAG8 HEG1 CDS2 CHCHD2 PXDC1 DDC SCAMP4 ZACN MPI ZNF592 ZNF391
RABL6 CYTH3 PHETA1 RRAD TSLIG3A RILPL2 RABGAP1 ELOVL5 VGLL3 LETM1 TNS4 E2F2 COMMD7 ZBTB41 ATP5PB MCM10 TLCD3B ZFP62 MACO1 PABPC1L UBE2J1 EARS2 DPH7 CDCA8 PSME3
USP20 NRTN CHIC1 TMEM167A MESP2 SH3BP4 RETREG1 MSLN CYB5D2 TGFB2 CAB39L NOP53 TMEM45A NR5A1 DMC1 KIAA0040 LRRC3 PRLR CPVL FIMP1 LDLR GPR85 COG4 CDK4 MCM6
HRH3 PML IFT54 ENPP3 XRCC1 KCTD5 TSPYL2 STT3B TASOR ZC3HC1 ECHDC2 ABHD14A-ACY1 ALPP COA8 ZRSR2 ALKBH8 DDIT3 OBI1 NXN RBPMS TRIM37 ZNF860 RAB3IP MAGEF1 RRP12
DUS4L CBLC SLC39A11 WDR83 FAM76A GUSB CEP89 RUSC2 CNR2 RAD9B RPL31 HSPA1A MICALL2 TBC1D2 SH3RF1 CFL2 SLC27A2 EPS15 CPAP SH2D3C NFE2L2 MEST FAM43B SREBF2 ITK
IFI30 WDR43 PIK3R2 RNF24 TRMT112 FAHD1 TCP11L2 ACAP3 GJD3 SMIM29 APAF1 RIOK1 ZFP90 TAF6L DIO3 TERB1 NSUN3 LCE3A UCKL1 ANXA9 CCDC77 MXI1 GUF1 MMUT NRARP
SH3BP2 QKI SGCA MTMR4 OTOP2 PGBD3 COQ8A TPM2 RGS16 REEP6 FRMD5 TSLIG2 ANTKMT POLD3 PIERCE2 TMEM128 SEPTIN7 LRRC8C TGFB1I1 KMT5B RUNX1 GPD1L AGAP2 CSNK1G1 GDF15
FBXW9 ABHD12 APOE CAPS2 DUSP12 CLCC1 RNF40 GNB4 PIGL QNG1 SMG5 NGRN SOBP HNRNPA2B1 GJC2 MAPK14 RFXANK GTPBP2 UBE2V2 RHOQ CDK11B C1orf53 LILRA2 MZT1 H1-5
GREP1 ENOSF1 SLC7A7 ZFP91-CNTF POC1A ARL6 TFRC EPB41 PDHA1 PPCS MORN4 MRS2 FBXO48 PSMD12 CFAP61 NCBP1 SEPTIN1 TMEM185B SFXN4 SYT11 GPSM3 A1BG NOL7 RNF166 BLOC1S3
WDFY1 NAB1 DTYMK LHX2 WRNIP1 PANX1 G6PD TLN1 TMEM177 SLC35F5 COQ3 MCRS1 AIRE USP2 AIFM2 ZNF773 DNAAF19 MRPL41 TRMT5 PDK4 YIF1A ENSA ADAM10 COG2 FKBP4
ACTRT3 ADCY6 INTS15 CENPF MIOS SLC35D4 PSTK URB1 FUT5 MELK PTPN13 ORAI1 NELFA CALD1 PTK2B TMEM65 SURF6 GOLIM4 BARHL1 PDRG1 CMSS1 CCDC25 WDR89 KYAT3 DMBX1
STK38 BTBD9 RUFY2 OSBP2 DDX49 CCDC187 CACNA2D3 TNFAIP8 MFNG ZNF254 ZFP36L1 USP33 TCP11L1 SNX7 TBC1D32 RAD17 VCPKMT LCMT2 BIRC3 DAP3 FAM131C UBR4 SIPA1L3 SPACA9 NEDD1
RUNDC1 MESD KLHL3 CEP72 DDOST RIN2 BBS4 SPINDOC CREB3L1 SOX17 GNG5 ATG9B ZDHHC9 KIAA1549 TNFRSF1B HCFC2 PCM1 TLR1 LRRC42 RBM19 RNF212 NKRF DHX40 MRO MRPL20
RPL6 STAM POLR2G VAC14 PGM1 TBXA2R LTN1 CCNI SDC4 TALDO1 PHLPP1 HRAS LLPH WRN BRI3BP MYB FAM220A USHBP1 CPE RNPEP PPFIA1 PIK3C2A ARHGEF11 AARS2 TMEM256-PLSCR3
DPF3 VSNL1 RAVER1 TBC1D15 DNAJC24 MATCAP1 TOP2B STARD6 FAM131A QTMAN BSDC1 QDPR GJB4 ITGA7 ZBTB35 TSSK3 KIF13A CCDC117 ZNF226 MRPS27 ZFTRAF1 LSM14A MYL9 YAE1 SEC11C
RARRES1 SPMIP4 CTDNEP1 ELFN2 TMX2 GGA3 MIDEAS TTC39C ARFIP1 DHX29 RPRD2 PRPF19 LRRC23 CARS2 TP53I13 SORBS3 PCDH7 CPSF4 FZD2 TBC1D22A MDH2 PMM2 SECISBP2 PPA2 C9orf85
ZSCAN16 ARMC2 NUP85 KCTD20 FEN1 CNNM4 TM2D3 ING1 ATP1B3 CEP76 MPP3 RPL15 HAGH MGRN1 TNKS2 SYT5 SKI MAPK12 RBM22 TELO2 HTATIP2 CBX5 CPB2 UBE2W UNG
HARBI1 NEMF ACSL5 PVR SERPINE1 BST2 PDS5A ARHGAP45 EPS8 YPEL2 RAB2A TXLNA PI4KB ZNF235 ZFC3H1 GLI4 CEP192 AHCYL1 NRP2 GNPTAB SDF4 POLL KXD1 ZNF771 ADAMTSL4
AHCTF1 E2F3 RPA2 TM6SF2 SLC26A11 ANAPC15 ATXN7L2 LYSMD1 WASHC2A SAP18 NAIF1 NPR1 RIF1 SUSD6 CDK2AP1 ISG20L2 IER2 GFUS FXR1 ZNF792 SLC22A9 B3GALNT2 ASPH SPEF2 JAG1
PIP4K2A SF3B3 MGAT4B IRF2BPL PXN ARHGEF2 MRPS30 SSH3 NXPE3 RPS3A MPZL2 CENPU ESD DCP2 NAGLU CTBP1 SYDE1 KIF16B KLHDC2 PDE6G ZNF12 CAPN5 FAM76B PPTC7 NUAK1
RPL7L1 ADIPOR1 RSPH14 CDR2 BBX DYNLRB1 NOTCH1 PSME3IP1 FAM78A ALG9 USP36 BLTP3B FRAT2 PLPP6 PPIL4 SAFB2 ADM2 DNA2 KNL1 ARL2BP CARHSP1 CTNS PLPP2 CST3 ALDH16A1
TOMM5 UVRAG BSX PRKCSH SDHB TTC16 CYBA WDHD1 TRMT1L HILPDA PPP1R13L AK1 RFX1 CACNB1 DRAXIN CDC16 CFAP418 BLOC1S4 LARS1 AK9 RASSF7 UBA2 UBXN7 ZNF449 STIP1
ZNF786 TFE3 EEF1G WDR75 EMP3 NFKBIL1 NEMP2 NTAN1 CHERP DALRD3 TIAL1 HMOX1 PLPPR3 ABTB1 HMGXB3 ARPC3 MCM5 BSN FRZB GXYLT1 CD300LG SRSF1 SEC63 PJVK SHROOM1
EIF1B RAP1B NUP107 PDGFA ZW10 ENOPH1 PLEKHA6 YKT6 FGFR3 ARFIP2 EIF4G1 JADE1 NBEAL2 CMTM6 PRSS27 SH3TC1 PPFIA4 SEC14L5 CYP2S1 SPNS2 ZHX1-C8orf76 ZNF652 LIMK1 TSPYL1 LARS2
KMT5C STAC PTAR1 CASC3 SGPP1 RGS10 PAOX EBAG9 SP3 CCDC169 CLCNKA GCKR CFAP57 MRPL34 CYB5B TSGA10 SRSF11 DNLZ ZNF302 CLOCK ABCB6 H2AZ1 NTAQ1 PPP3CC EML5
NFE2 ZBTB42 UBR1 GIGYF2 COX6B1 ALDH1L2 RRBP1 GPR3 FERMT2 SNF8 RPP21 PSMD3 GLRX BTRC SUPT20H OTOG ACBD6 TIGD7 ZNF329 DIAPH1 SUPT3H RAB3GAP2 GAB2 TAPBP RSRP1
LAMA3 ABCG2 MRPL10 MAP3K2 RIN1 NKAPD1 HSPB9 UBE2G2 PYY OAS3 EML6 CAD PURB PIERCE1 ZNF461 HMMR FOXM1 PSMB1 CAGE1 ADORA2A PLCB2 CACTIN SPRED1 DNASE1L1 DERA
IQCH MMS22L SREBF1 AURKAIP1 ACOT7 UTP25 SYNGR2 GTF2I NUDT4 COPZ1 CLDN6 GBA2 TBL1X UBE2D4 TRIM11 HDAC5 HIC1 MCUB ANG MOSPD2 C19orf12 PPP1R12C CENPT NUTM1 SS18L2
CENPM HNRNPF ZDHHC20 ZNF747 PPP2R5D DNAJB11 INO80C QPRT GSTCD EFCAB13 UBALD2 BEST1 TSSC4 HSPB6 PPP1R21 FEM1C ADCK5 CHTF8 RPS21 ANTXR2 NCKIPSD HS6ST1 EFCAB14 TSPAN4 TMC8
PROCA1 DYNLL1 RNF207 GATM CDKN2AIP ADPRS TUBGCP6 ZBTB46 HSD17B4 SNRPG TRERF1 VPS45 LINGO1 GPC6 ZNRF3 APPL1 PINLYP RFFL ERGIC2 KHK EXOSC10 H4C1 MYL12B SALL4 TMBIM6
RPL36AL ZER1 ZFP69 TNS1 ST13 OXSR1 WDR73 PPP1R9B STX4 TAF1D HECW2 FGD6 SNX30 STEAP3 PFN1 OAF TMEM200B ERBIN CDC6 HBEGF HDHD2 HIRA TRMT2A LSM11 ZNF433
SLC35A5 STEAP4 RAB5C SNAP29 WBP11 CBFA2T3 ADH4 SPATA1 ELP2 RASAL2 ANKS4B P2RX6 PPL EDF1 NFIX PFDN4 ANKRD49 DDX18 VPS4A SRRM5 RPGRIP1L MASP2 SELENON TES MYL12A
PTGR2 CTH ALPI MREG GLRX3 CEP19 CNPY2 CLN3 ANKRD28 ACTL10 FBXL13 MSH3 HMCN1 MYBPH FGFR1 TMCO4 SETDB2 ZNF384 C1QL1 MICB APOLD1 CHAF1A JOSD1 PRSS22 UNC45A
FOXP1 CCDC38 BCL7C ZNF227 BRICD5 SLC12A6 RBM4B DDX6 ALG14 AIFM1 CDK6 MLNR RNF208 USP42 SRD5A3 NONO NPM3 IGHMBP2 LYRM4 GPHRB THBS1 DDX51 PER3 ZDHHC11 GGT7
CFAP97 WDR82 CALCOCO2 SRSF2 ALG5 TFCP2 APP PSD4 SUSD1 DHRS2 AQP11 PANK1 TENT5C LAMTOR1 UNC5CL PIGS GNA12 TRIM67 DLX6 UBE2C DMKN NAT9 ENTPD8 SSTR1 CHD7
CIRBP NUDT17 CD46 GPR146 ZDHHC6 PRUNE1 PBK ARSK RELN L1CAM SMARCAL1 CHKA VKORC1 TAF5 ZSWIM6 NDUFC2-KCTD14 STK40 CDKN1A EPHA1 PELI3 ZCCHC17 ZNF106 ZNFX1 ENG TMEM179B
HOXB6 DCP1A MIF4GD SLC33A2 AGA TOE1 GGA1 SNRNP27 HARS1 NAA50 CORO7 MPHOSPH6 APEH RAD54L2 POFUT4 TLNRD1 KCP MAD2L1 MED15 LMAN2 RTN4RL1 NMT1 GUCA2A AP1S1 G3BP1
BPHL TBXAS1 CLDN9 AGK RANBP3 TMEM222 STIM1 IGF2BP3 CYP46A1 HEATR5A PABPN1 AFP PLAAT2 UPF2 HSPA8 PIMREG MSTO1 HPSE DEPDC7 SCRN3 MPLKIP DEDD NABP2 CIZ1 GPBP1L1
OAZ1 ANKRD33B CDK7 PTPRF RDH14 IGSF8 MICOS13 EFHD1 SIRT2 NAT14 CBR1 VPS18 MYL6B CCDC148 PDPK1 EIF3G ZNF236 ATG3 POLR2M POLR3B SNRPA1 ARL2-SNX15 ERAL1 YWHAZ CYP4F3
KANK2 LITAFD RNF149 ZFP82 RNASET2 TNFRSF1A PRLHR RHOA SLTM CCDC82 EXOSC4 KIF18A CNOT3 MARCHF4 ODAD3 POU3F2 BET1 CENPC CPSF2 AIF1L IMP4 HEXA SLC30A5 GET4 MYO7A
MB21D2 CDR2L XIAP FAM135A TRABD FBXO17 TOMM40 ZNF551 RAB9A C4orf46 TMEM51 NECTIN3 SEZ6L2 EFCAB6 PHTF1 DENND4C YJU2B SIGMAR1 CALB1 ENDOG WDR13 PRPF8 SDHD EFNB1 PPME1
DBF4B LGALSL GNB1L ZNF107 IL32 LAMB1 SPCS1 ADGRA3 ANKRD24 MICU1 HECTD4 TOM1L2 DHX9 PTGFRN TRAV3 WWC2 ZNF442 SOX15 N4BP2L1 MFGE8 MYRF MRPS23 NIBAN1 P4HA2 USP6NL
ZNF266 VDAC2 ETNPPL SETD5 NAA15 PSMD4 YBX1 PLAC8 ADGRF2P ZNRD2 EMC6 SAXO1 GID4 OSR2 PDLIM3 TMEM183A SRSF10 SERPINI1 VPS29 TXNDC11 HSP90AB1 IL40 PNRC1 C2CD2 FGF19
ZNF740 ARHGAP30 ZKSCAN8 RBCK1 MBNL3 METTL16 PRIMPOL CAP2 SRGAP2 YIPF5 VPS36 SPRY1 KDM5C GPR20 DCTN4 ITGA2 TMOD3 MAOA THAP12 PPP5D1P CHST15 NXF1 TRNAU1AP EOLA2 ZBTB7A
KCNJ12 MTIF3 TWSG1 ECSIT GOLGA1 ELOA MPZL3 IMMP1L SEPTIN2 ENTPD4 EHBP1 MPC1 PEF1 INCENP UTS2B SH3BGRL2 NAA80 TBL3 CABP4 PDLIM2 MYO1B SNX10 PTGES2 KRI1 PPP2CA
RAET1G S100A14 CHST13 RAP1GAP GOLPH3 EFCAB5 MYO1F RPS29 PITPNC1 KLHL13 MBOAT7 CRYBG1 RCAN3 MBLAC2 HSPBAP1 ZBTB24 NEK7 MAK16 FANCC LCA5 CHLSN CCL24 MMD FNIP2 ZBTB26
ELOVL1 NIT2 RAC3 AKAP1 CIBAR2 RASGRP4 JMJD7 ZC3H7B SMARCD3 RANBP9 TNS2 ADAP1 FOXJ2 ZNF346 TEAD3 NPHS1 CSRP2 CFAP68 TRIM33 JKAMP SLC39A14 DICER1 VMP1 NME1 SLC38A7
STAG1 TMEM167B TBCE ZNF777 TSTD2 PRNP MSH5 H2BC17 DUSP23 MRPL44 ZNF273 ATG4B ZNF397 ATG14 PHKB HLCS CRYBG2 BRI3 CNIH4 RBX1 CAND1 KLHL30 LRRC24 USP15 DENR
NDUFA10 NADK CDK2AP2 TMEM242 DYNLT3 MGLL MPG EEF1A2 MANEA LIMS1 ZNF575 SMAP2 ALS2CL PPP1R3F SKIC3 KCNG3 H2BC12 FDXR CYB561D2 SND1 PDIK1L PPP4R2 WFIKKN2 KRT80 ATP13A4
BCL2L11 SRR FAM227B MAN2B1 HEMK1 HOXD1 HMGN3 NDUFAF4 PIGG HSPBP1 RAB3GAP1 CYP26B1 CLCNKB RANGRF ZNF367 SELENOH ELF4 TIPIN BUB1 XPOT SUMO1 LRRC14B NUP54 TEDC2 AGTRAP
THTPA ARHGEF18 UBQLN4 CRLF3 DCTPP1 TTC7B CEP57 DBNDD1 ACTR8 DORIP1 INTS5 PRR19 NSMCE4A MTNAP1 LYPLAL1 LNPEP ETS1 RPA1 TNNI3K NEK5 STXBP1 MTG2 QTGAL GLG1 ADSS2
ONECUT2 SCAMP5 CZIB APPL2 SGSH ELP4 OSBPL6 WASHC5 MMP15 TNNI3 CCNK CCDC138 GFAP NANOS3 SLC16A10 SLIRP ULBP3 ZNF837 IKZF5 SIPA1L1 RNF144B TLR6 BROX ARID4B FAAH2
MPST SURF2 TSEN54 DHODH SNAPC3 BLM LMNTD2 PIWIL2 PSME4 ALKBH4 MRPL46 TAF10 HCFC1 TRIM27 IQANK1 ZNF30 KIF15 CNPY3 ERCC8 PFDN5 SHC3 NOL9 NCLN EP400 ZNF654
ZNF513 TDRD9 GFM2 CACNG6 SLC39A2 SNAP47 FZR1 MTA2 CRYZ ING4 TMPPE TMCO1 RABEPK TMEM151A POLR3E LDLRAP1 MFHAS1 YPEL1 SH3BGR DNAJC22 FAM13A XPC SUPT5H KLHL8 RNF220
LPIN2 MARCHF5 GAL GALT CASP2 CCDC127 GOT2 AKAP3 AP5B1 KAZALD1 PPIP5K2 DENND4A RAVER2 C2CD4A POU2F3 VAMP8 SERPINH1 ASNSD1 ABHD10 ROCK1 LRRC47 FSBP MXD4 OTX1 PGAM1
SERPINB5 C19orf25 F8 CCNI2 IL17C COL1A1 SULT1A1 ABHD18 EPHX2 TSSK6 LRRC28 GRB10 ARHGEF10L DVL3 CCDC66 SLC66A1 MOAP1 EIF3A ACAT1 MISP3 CNOT6 MRPL58 DRC4 CEP350 SNX18
STT3A SEC23B HTR1D CEP78 HP1BP3 RPS5 RNPS1 PXMP2 LRP1 PELI2 ERI2 VRK3 B4GALNT1 PRPSAP1 SQLE ANXA4 MINPP1 AQP3 S100A1 STC2 SLC29A1 NDUFAF3 ARHGAP26 PEDS1 RPS6KL1
EMC2 C9orf50 C21orf91 DHX37 CASKIN1 NAGK AARSD1 THBS3 ALKBH7 RAB21 RELL1 KDM2A SLC25A38 GRN RUSC1 ARHGAP10 FKBP5 RPSA WSB1 COPG1 BARX1 MRPS24 DENND11 ERG28 RASIP1
BRF1 PDE9A HOXA9 UBE2F OGFOD1 ITGB4 LRRC36 SETD1B NPIPB2 LYPD6 RNF11 YY1AP1 PYGB LRP6 SPATA33 NPC2 GRIN1 ZSCAN32 CIAPIN1 LRRC8B CUL9 TMEM170B COX6B2 FN3K ACVR2A
KCNC3 KDM4A HNF4A CETN2 SNRPC TAF1A PRR5-ARHGAP8 PEX6 RND2 CALR3 BCAN PPIL6 SPIN2B JMY YEATS4 NDUFS7 FXR2 PCYOX1 EHD4 LRRC1 KEAP1 TRAK2 DCAF17 MAFB ZBTB6
CYP4F11 PYCR2 APOA5 RAPGEF5 PIANP RPS24 TBCC EPOR WDR53 FOXP4 ZNF843 WASL FCHO1 ECE1 CCT6B THAP9 BRD3 FBRS EIF2A ZNF48 MORC4 IKBKB PKD2 LIN7B CDCA5
ACSF2 B4GALT4 STBD1 MND1 PRPS2 POC5 TRIM47 TMEM231 GBA1 THOC3 ZNF19 PIAS3 HOOK2 IL20 SSC4D PBXIP1 ISL2 RPLP2 TMEM158 PLPPR2 CXCL16 XBP1 TENT4A RP2 LETMD1
PMVK ATIC EFNA4 UBE3D ZNF488 CHCHD3 DCAF16 PDHB NADSYN1 TPD52L1 TIMP1 SH3GLB1 WLS PIM1 SLC25A32 KIRREL3 FAIM NHEJ1 TPGS2 CIMIP5 MITD1 EIF5A CDC23 SEMA4C PSMC2
SERAC1 CREB3L2 CACNA1G EMSY C2CD5 RPS11 THOC6 NCOA3 IL5 NMRK1 SYNCRIP BRD7 NFYA WIPI2 CCDC126 UQCC5 IARS1 CEMP1 ORC3 MRPL30 METTL13 DNAI7 ZNF33B SLC2A4 RTN4IP1
HSPA2 HMCN2 PSMB9 PCCA DDX43 AS3MT ABL2 AKR1A1 ANKRD10 IFT80 FABP1 ZSCAN20 MELTF SETD2 KAT6B FNIP1 RPS19BP1 SLC22A11 ANKRD62 NOL11 MAPK8IP1 LYRM2 RRP1B PEAK1 CSNK2A2
ZNF337 B3GNT2 RPN1 SAMD11 MID1 CALM2 BTBD2 TCF25 FBXW7 TRIM72 FOXA1 GGPS1 RUVBL2 ZNF140 CISH TOM1L1 NELFE FASTKD5 SLCO2B1 MOSPD3 KRT16 PTRH2 STX10 DCLRE1A ERN1
ZNF780A DRAM1 TBC1D9 SCN1B MKKS EPB41L1 CDH24 DOT1L CCDC7 DGAT1 RAPGEF3 ATP8B1 C8G SLC35B2 TMEM275 COTL1 PINX1 SOHLH2 SCML4 TAF6 SSR2 BCDIN3D SCAF1 NRXN2 UTP3

Transcription factor: SMARCB1 (SWI/SNF related BAF chromatin remodeling complex subunit B1)
